MP_INCREASED_CIRCULATING_RENIN_LEVEL
Mus musculus, MSigDB 2026.2.Mm, Mammalian Phenotype Ontology

elevated blood level of the enzyme which is secreted by the kidney and cleaves a bond in angiotensionogen to generate angiotensin I

Exact source: MP:0003352

Members (20):
- Vamp8 (vesicle-associated membrane protein 8)
- Vav2 (vav guanine nucleotide exchange factor 2)
- Myh11 (myosin, heavy polypeptide 11, smooth muscle)
- Wnk4 (WNK lysine deficient protein kinase 4)
- Gja5 (gap junction protein, alpha 5)
- Nos3 (nitric oxide synthase 3, endothelial cell)
- Tgfb1 (transforming growth factor, beta 1)
- Slc4a4 (solute carrier family 4 (anion exchanger), member 4)
- Clcnkb (chloride channel, voltage-sensitive Kb)
- Ace (angiotensin I converting enzyme)
- Vav3 (vav guanine nucleotide exchange factor 3)
- Eln (elastin)
- Cyp11b2 (cytochrome P450, family 11, subfamily b, polypeptide 2)
- Vdr (vitamin D (1,25-dihydroxyvitamin D3) receptor)
- Agt (angiotensinogen)
- Slc12a1 (solute carrier family 12, member 1)
- Clcn2 (chloride channel, voltage-sensitive 2)
- Agtr1a (angiotensin II receptor, type 1a)
- Nr3c2 (nuclear receptor subfamily 3, group C, member 2)
- Ncf1 (neutrophil cytosolic factor 1)
